Organism: Homo sapiens
Source: miEAA, NPInter mature

microRNAs (8):
- hsa-miR-155-3p
- hsa-miR-186-3p
- hsa-miR-19b-1-5p
- hsa-miR-208a-3p
- hsa-miR-455-3p
- hsa-miR-485-3p
- hsa-miR-543
- hsa-miR-6884-5p

microRNA set: NONHSAG030239
